Organism: Gallus gallus
Source: Gene Ontology annotations
Aspect: biological process
Evidence codes: IBA biological aspect of ancestor; IEA electronic annotation

Genes annotated directly (1):
- ACOX1 (acyl-CoA oxidase 1): involved in, IBA; IEA

Genes annotated directly: involved in, IEA (4):
- ABCD2 (ATP binding cassette subfamily D member 2)
- ACAA1 (acetyl-CoA acyltransferase 1)
- ACSBG1 (acyl-CoA synthetase bubblegum family member 1)
- SLC27A2 (solute carrier family 27 member 2)

Genes annotated directly: involved in, IBA (4):
- ACOX2 (acyl-CoA oxidase 2)
- ACSL1 (acyl-CoA synthetase long-chain family member 1)
- ACSL6 (acyl-CoA synthetase long-chain family member 6)
- LOC428872

Further genes annotated to more specific terms (11):
- ABCD4 (ATP binding cassette subfamily D member 4)
- ELOVL2 (ELOVL fatty acid elongase 2)
- ELOVL4 (ELOVL fatty acid elongase 4)
- ELOVL5 (ELOVL fatty acid elongase 5)
- ELOVL6 (ELOVL fatty acid elongase 6)
- ELOVL7 (ELOVL fatty acid elongase 7)
- HACD1 (3-hydroxyacyl-CoA dehydratase 1)
- HACD2 (3-hydroxyacyl-CoA dehydratase 2)
- HACD3 (3-hydroxyacyl-CoA dehydratase 3)
- HACD4 (3-hydroxyacyl-CoA dehydratase 4)
- LOC424491

GO term: very long-chain fatty acid metabolic process
The chemical reactions and pathways involving a very long-chain fatty acid. A very long-chain fatty acid has an aliphatic tail containing more than 22 carbons.
Identifier: GO:0000038
Synonyms: very long chain fatty acid metabolic process; very-long-chain fatty acid metabolic process; very-long-chain fatty acid metabolism
Parent terms: is a fatty acid metabolic process
Child terms with annotated genes: very long-chain fatty acid catabolic process (3); very long-chain fatty acid biosynthetic process (10)
